Organism: Homo sapiens
Source: miEAA, miRPathDB GO Cellular component mature

microRNAs (14):
hsa-miR-1322 hsa-miR-149-5p hsa-miR-192-5p hsa-miR-193b-3p hsa-miR-215-5p hsa-miR-320e hsa-miR-3613-3p hsa-miR-4491 hsa-miR-4657 hsa-miR-548av-3p hsa-miR-5683 hsa-miR-605-5p hsa-miR-633 hsa-miR-885-5p

microRNA set: condensed chromosome kinetochore
